regulation of interleukin-23 production
Homo sapiens, Harmonizome dataset GO Biological Process Annotations 2023

Any process that modulates the frequency, rate, or extent of interleukin-23 production. (Gene Ontology, GO_0032667)

Link: http://amigo.geneontology.org/amigo/term/GO_0032667
Set type: biological process
Association: gene-biological process associations from curated gene annotations
Measurement: association by literature curation

Genes (9):
- TLR4 (toll like receptor 4)
- IL17A (interleukin 17A)
- IL17RA (interleukin 17 receptor A)
- PLCG2 (phospholipase C gamma 2)
- MYD88 (MYD88 innate immune signal transduction adaptor)
- RAC1 (Rac family small GTPase 1)
- CLEC7A (C-type lectin domain containing 7A)
- CSF2 (colony stimulating factor 2)
- IFNG (interferon gamma)
